# PMC3644282-1471-2164-14-110-S3.xls-Contextual Gene Set Ref Can-SRCAP SRCAP

Organism: Homo sapiens
Source: Enrichr library Rummagene transcription factors
Set type: gene sets mined from supplementary tables of open-access papers
Resource: https://rummagene.com/

Genes (122):
- ABCA5 (ATP binding cassette subfamily A member 5)
- ADARB2 (adenosine deaminase RNA specific B2 (inactive))
- ADCY6 (adenylate cyclase 6)
- AGXT2 (alanine--glyoxylate aminotransferase 2)
- AKR1B1 (aldo-keto reductase family 1 member B)
- APBB1IP (amyloid beta precursor protein binding family B member 1 interacting protein)
- B3GNT7 (UDP-GlcNAc:betaGal beta-1,3-N-acetylglucosaminyltransferase 7)
- BCAR1 (BCAR1 scaffold protein, Cas family member)
- BHMT2 (betaine--homocysteine S-methyltransferase 2)
- CAPS2 (calcyphosine 2)
- CDKL5 (cyclin dependent kinase like 5)
- CEP83 (centrosomal protein 83)
- CIAO2B (cytosolic iron-sulfur assembly component 2B)
- CLASRP (CLK4 associating serine/arginine rich protein)
- CLDN23 (claudin 23)
- CLIP2 (CAP-Gly domain containing linker protein 2)
- CPS1 (carbamoyl-phosphate synthase 1)
- CRISP1 (cysteine rich secretory protein 1)
- DCLK3 (doublecortin like kinase 3)
- DHX9 (DExH-box helicase 9)
- DNAJC15 (DnaJ heat shock protein family (Hsp40) member C15)
- EIF2AK2 (eukaryotic translation initiation factor 2 alpha kinase 2)
- ELF5 (E74 like ETS transcription factor 5)
- ELMO3 (engulfment and cell motility 3)
- EMID1 (EMI domain containing 1)
- ETNPPL (ethanolamine-phosphate phospho-lyase)
- EYA1 (EYA transcriptional coactivator and phosphatase 1)
- FEM1A (fem-1 homolog A)
- FGD3 (FYVE, RhoGEF and PH domain containing 3)
- FUBP1 (far upstream element binding protein 1)
- GAL (galanin and GMAP prepropeptide)
- GAP43 (growth associated protein 43)
- GARIN5B (golgi associated RAB2 interactor family member 5B)
- GBA2 (glucosylceramidase beta 2)
- GIGYF1 (GRB10 interacting GYF protein 1)
- GKN2 (gastrokine 2)
- GNAS (GNAS complex locus)
- GNG3 (G protein subunit gamma 3)
- GNL3 (G protein nucleolar 3)
- HAND2 (heart and neural crest derivatives expressed 2)
- HERC3 (HECT and RLD domain containing E3 ubiquitin protein ligase 3)
- IARS1 (isoleucyl-tRNA synthetase 1)
- IFRD1 (interferon related developmental regulator 1)
- IGDCC3 (immunoglobulin superfamily DCC subclass member 3)
- ITPR3 (inositol 1,4,5-trisphosphate receptor type 3)
- JARID2 (jumonji and AT-rich interaction domain containing 2)
- LGALS12 (galectin 12)
- LMO2 (LIM domain only 2)
- MAGEA1 (MAGE family member A1)
- MAGEA10 (MAGE family member A10)
- MAGEA11 (MAGE family member A11)
- MAGEA12 (MAGE family member A12)
- MAGEA2 (MAGE family member A2)
- MAGEA2B (MAGE family member A2B)
- MAGEA3 (MAGE family member A3)
- MAGEA4 (MAGE family member A4)
- MAGEA6 (MAGE family member A6)
- MAGEA8 (MAGE family member A8)
- MAGEA9 (MAGE family member A9)
- MAGEA9B (MAGE family member A9B)
- MAT1A (methionine adenosyltransferase 1A)
- MOCOS (molybdenum cofactor sulfurase)
- MRPL30 (mitochondrial ribosomal protein L30)
- MTDH (metadherin)
- NDN (necdin, MAGE family member)
- NFIX (nuclear factor I X)
- NUP54 (nucleoporin 54)
- ODR4 (odr-4 GPCR localization factor homolog)
- OPLAH (5-oxoprolinase, ATP-hydrolysing)
- OVOL1 (ovo like transcriptional repressor 1)
- OXR1 (oxidation resistance 1)
- PAK4 (p21 (RAC1) activated kinase 4)
- PCBP3 (poly(rC) binding protein 3)
- PKMYT1 (protein kinase, membrane associated tyrosine/threonine 1)
- PLA2G4A (phospholipase A2 group IVA)
- POLE3 (DNA polymerase epsilon 3, accessory subunit)
- PPP1R3C (protein phosphatase 1 regulatory subunit 3C)
- PRB1 (proline rich protein BstNI subfamily 1)
- PRB2 (proline rich protein BstNI subfamily 2)
- PRB3 (proline rich protein BstNI subfamily 3)
- PRB4 (proline rich protein BstNI subfamily 4)
- PRH1 (proline rich protein HaeIII subfamily 1)
- PRH2 (proline rich protein HaeIII subfamily 2)
- PRKDC (protein kinase, DNA-activated, catalytic subunit)
- PROX1 (prospero homeobox 1)
- PRSS50 (serine protease 50)
- PTGS1 (prostaglandin-endoperoxide synthase 1)
- PUM2 (pumilio RNA binding family member 2)
- RABL3 (RAB, member of RAS oncogene family like 3)
- RBPJL (recombination signal binding protein for immunoglobulin kappa J region like)
- RFC2 (replication factor C subunit 2)
- RGS10 (regulator of G protein signaling 10)
- RHPN1 (rhophilin Rho GTPase binding protein 1)
- RIN3 (Ras and Rab interactor 3)
- RMND1 (required for meiotic nuclear division 1 homolog)
- RPS15A (ribosomal protein S15a)
- RTN4R (reticulon 4 receptor)
- S1PR2 (sphingosine-1-phosphate receptor 2)
- SCARB1 (scavenger receptor class B member 1)
- SCRT1 (scratch family transcriptional repressor 1)
- SGK1 (serum/glucocorticoid regulated kinase 1)
- SH3BGRL (SH3 domain binding glutamate rich protein like)
- SIPA1L2 (signal induced proliferation associated 1 like 2)
- SLC18A3 (solute carrier family 18 member A3)
- SLIRP (SRA stem-loop interacting RNA binding protein)
- SMARCAD1 (SNF2 related chromatin remodeling ATPase with DExD box 1)
- SNX15 (sorting nexin 15)
- SPEG (striated muscle enriched protein kinase)
- SPINT2 (serine peptidase inhibitor, Kunitz type 2)
- ST8SIA1 (ST8 alpha-N-acetyl-neuraminide alpha-2,8-sialyltransferase 1)
- SV2B (synaptic vesicle glycoprotein 2B)
- TBC1D16 (TBC1 domain family member 16)
- TNFRSF11B (TNF receptor superfamily member 11b)
- TP53BP1 (tumor protein p53 binding protein 1)
- TRIM2 (tripartite motif containing 2)
- TSPYL2 (TSPY like 2)
- VASP (vasodilator stimulated phosphoprotein)
- WBP2 (WW domain binding protein 2)
- ZNF268 (zinc finger protein 268)
- ZNF484 (zinc finger protein 484)
- ZNF524 (zinc finger protein 524)
- ZSCAN10 (zinc finger and SCAN domain containing 10)

Study: PMC3644282
